# tetrahydrobiopterin biosynthetic process

Organism: Dictyostelium discoideum
Source: Gene Ontology annotations
Aspect: biological process
Evidence codes: IBA biological aspect of ancestor; IDA direct assay; IEA electronic annotation; IMP mutant phenotype; ISS sequence or structural similarity

The chemical reactions and pathways resulting in the formation of tetrahydrobiopterin, the reduced form of biopterin (2-amino-4-hydroxy-6-(1,2-dihydroxypropyl)-pteridine). It functions as a hydroxylation coenzyme, e.g. in the conversion of phenylalanine to tyrosine.

Genes annotated directly (7):
- DDB_G0278993 (hypothetical protein): involved in, IEA
- DDB_G0286755 (dihydrofolate reductase): involved in, IDA PMID:21871890
- gchA (GTP cyclohydrolase I): involved in, IDA PMID:16527408; IDA PMID:8660315; IDA PMID:8870645; IBA
- pcbd (pterin-4-alpha-carbinolamine dehydratase): involved in, IEA
- ptsA (6-pyruvoyltetrahydropterin synthase): involved in, IBA; IEA
- qdpr (dihydropteridine reductase): acts upstream of or within, IMP PMID:21871890 | involved in, ISS; IBA
- sr (sepiapterin reductase): involved in, IDA PMID:10987137; IDA PMID:8660315; IEA; IBA

Identifier: GO:0006729
Synonyms: 5,6,7,8-tetrahydrobiopterin biosynthetic process; tetrahydrobiopterin anabolism; tetrahydrobiopterin biosynthesis; tetrahydrobiopterin formation; tetrahydrobiopterin synthesis
Parent terms: is a diol biosynthetic process; is a pteridine-containing compound biosynthetic process; is a tetrahydrobiopterin metabolic process
